GOCC_POSTSYNAPTIC_ENDOCYTIC_ZONE
Homo sapiens, MSigDB 2026.2.Hs, GO cellular component

postsynaptic endocytic zone

Exact source: GO:0098843

Members (11):
CALY, ITSN1, CLTA, HIP1R, CLTC, AP2B1, AP2A1, FCHO1, RNF216, EPS15, GRIA2
